Organism: Drosophila melanogaster
Source: Gene Ontology annotations
Aspect: biological process
Evidence codes: IBA biological aspect of ancestor; IGI genetic interaction; IMP mutant phenotype

Genes annotated directly (3):
- CG45105 (uncharacterized protein): involved in, IBA
- Act5C (Actin 5C): involved in, IGI with eys PMID:25233220; IGI with prom PMID:25233220
- sqh (spaghetti squash): involved in, IMP PMID:25233220

Further genes annotated to more specific terms (43):
Mtp, Rbcn-3A, wg, btsz, kkv, Vha68-2, Mmp1, DCTN1-p150, robo1, Zpr1, apn, Kr, flz, Smn, ich, ct, Dhc64C, Sec24CD, knk, btl, shot, Mmp2, Membrin, garz, tau,
Moe, trh, Egfr, Dlic, Sec23, Sac1, Rab35, gammaCOP, Rbcn-3B, mmy, CCT3, wat, wkd, rhea, Vhl, fog, Rho1, klar

GO term: tube formation
Creation of the central hole of a tube in an anatomical structure through which gases and/or liquids flow.
Identifier: GO:0035148
Synonyms: tube lumen formation
Parent terms: is a anatomical structure formation involved in morphogenesis; part of tube morphogenesis
Child terms with annotated genes: lumen formation, open tracheal system (34); tube lumen cavitation (1); epithelial tube formation (10)
